# Nerve sheath neoplasm

Organism: Homo sapiens
Source: Enrichr library Rare Diseases AutoRIF Gene Lists
Set type: genes associated with a disease
Resource: https://amp.pharm.mssm.edu/geneshot/

Genes (104):
- ABO (ABO, alpha 1-3-N-acetylgalactosaminyltransferase and alpha 1-3-galactosyltransferase)
- ABR (ABR activator of RhoGEF and GTPase)
- ACTA2 (actin alpha 2, smooth muscle)
- AGA (aspartylglucosaminidase)
- ALK (ALK receptor tyrosine kinase)
- ANG (angiogenin)
- ARC (activity regulated cytoskeleton associated protein)
- BAD (BCL2 associated agonist of cell death)
- BCR (BCR activator of RhoGEF and GTPase)
- BMP2 (bone morphogenetic protein 2)
- BRAF (B-Raf proto-oncogene, serine/threonine kinase)
- C2 (complement C2)
- C3 (complement C3)
- C5 (complement C5)
- C6 (complement C6)
- C7 (complement C7)
- CASP3 (caspase 3)
- CD34 (CD34 molecule)
- CD44 (CD44 molecule (IN blood group))
- CD68 (CD68 molecule)
- CD99 (CD99 molecule (Xg blood group))
- CDK4 (cyclin dependent kinase 4)
- CDKN2A (cyclin dependent kinase inhibitor 2A)
- CDKN2B (cyclin dependent kinase inhibitor 2B)
- CLDN1 (claudin 1)
- COIL (coilin)
- CTNNB1 (catenin beta 1)
- EED (embryonic ectoderm development)
- EGF (epidermal growth factor)
- EGFR (epidermal growth factor receptor)
- ERBB2 (erb-b2 receptor tyrosine kinase 2)
- EWSR1 (EWS RNA binding protein 1)
- FUS (FUS DNA/RNA binding protein)
- GAN (gigaxonin)
- GEM (GTP binding protein overexpressed in skeletal muscle)
- GFAP (glial fibrillary acidic protein)
- GK (glycerol kinase)
- HIF1A (hypoxia inducible factor 1 subunit alpha)
- HP (haptoglobin)
- ITCH (itchy E3 ubiquitin protein ligase)
- KIT (KIT proto-oncogene, receptor tyrosine kinase)
- KRAS (KRas proto-oncogene, GTPase)
- LZTR1 (leucine zipper like post translational regulator 1)
- MAL (mal, T cell differentiation protein (MAL blood group))
- MARCO (macrophage receptor with collagenous structure)
- MDM2 (MDM2 proto-oncogene)
- MEN1 (menin 1)
- MITF (melanocyte inducing transcription factor)
- MKI67 (marker of proliferation Ki-67)
- MLANA (melan-A)
- MSC (musculin)
- MTOR (mechanistic target of rapamycin kinase)
- NES (nestin)
- NF1 (neurofibromin 1)
- NF2 (NF2, moesin-ezrin-radixin like (MERLIN) tumor suppressor)
- NGF (nerve growth factor)
- NODAL (nodal growth differentiation factor)
- NRAS (NRAS proto-oncogene, GTPase)
- NSF (N-ethylmaleimide sensitive factor, vesicle fusing ATPase)
- OSCAR (osteoclast associated Ig-like receptor)
- PAK1 (p21 (RAC1) activated kinase 1)
- PALM (paralemmin)
- PDGFRA (platelet derived growth factor receptor alpha)
- PDGFRB (platelet derived growth factor receptor beta)
- PGP (phosphoglycolate phosphatase)
- PIK3CA (phosphatidylinositol-4,5-bisphosphate 3-kinase catalytic subunit alpha)
- POLE (DNA polymerase epsilon, catalytic subunit)
- POR (cytochrome p450 oxidoreductase)
- PRKAR1A (protein kinase cAMP-dependent type I regulatory subunit alpha)
- PTEN (phosphatase and tensin homolog)
- PTGS2 (prostaglandin-endoperoxide synthase 2)
- PTK2 (protein tyrosine kinase 2)
- PTPN11 (protein tyrosine phosphatase non-receptor type 11)
- RAC1 (Rac family small GTPase 1)
- RB1 (RB transcriptional corepressor 1)
- REN (renin)
- RET (ret proto-oncogene)
- RHO (rhodopsin)
- S100A6 (S100 calcium binding protein A6)
- SDHB (succinate dehydrogenase complex iron sulfur subunit B)
- SLC2A1 (solute carrier family 2 member 1)
- SMARCA4 (SWI/SNF related BAF chromatin remodeling complex subunit ATPase 4)
- SMARCB1 (SWI/SNF related BAF chromatin remodeling complex subunit B1)
- SOS1 (SOS Ras/Rac guanine nucleotide exchange factor 1)
- SOX10 (SRY-box transcription factor 10)
- SOX2 (SRY-box transcription factor 2)
- SPRED1 (sprouty related EVH1 domain containing 1)
- SRC (SRC proto-oncogene, non-receptor tyrosine kinase)
- SRI (sorcin)
- SS18 (SS18 subunit of BAF chromatin remodeling complex)
- STAT3 (signal transducer and activator of transcription 3)
- STAT6 (signal transducer and activator of transcription 6)
- STS (steroid sulfatase)
- SUZ12 (SUZ12 polycomb repressive complex 2 subunit)
- TERT (telomerase reverse transcriptase)
- TLE1 (TLE family member 1, transcriptional corepressor)
- TNF (tumor necrosis factor)
- TP53 (tumor protein p53)
- UBC (ubiquitin C)
- VEGFA (vascular endothelial growth factor A)
- VHL (von Hippel-Lindau tumor suppressor)
- VIP (vasoactive intestinal peptide)
- WT1 (WT1 transcription factor)
- YAP1 (Yes1 associated transcriptional regulator)
